Organism: Rattus norvegicus
Source: miEAA, GO Annotations indirect mature

microRNAs (2):
rno-miR-222-3p rno-miR-221-3p

microRNA set: Cul4A-RING E3 ubiquitin ligase complex (GO:0031464)
